resistance to chemicals: decreased (paromomycin)
Saccharomyces cerevisiae S288C, Saccharomyces Genome Database phenotype annotations

Parent terms: is a resistance to chemicals: decreased

Genes whose perturbation gives this phenotype (239):
- AAD3: null, systematic mutation set PMID:20691087
- AAD4 (putative aryl-alcohol dehydrogenase): null, systematic mutation set PMID:20691087
- ACE2: null, systematic mutation set PMID:20691087
- ACT1 (actin): unspecified, classical genetics PMID:18568365
- ALF1: null, systematic mutation set PMID:20691087
- APL1: null, systematic mutation set PMID:20691087
- ARC1: null, systematic mutation set PMID:20691087
- ARO9: null, systematic mutation set PMID:20691087
- ASC1: null, systematic mutation set PMID:20691087
- ASF1: null, systematic mutation set PMID:20691087
- ATX2: null, systematic mutation set PMID:20691087
- AUA1: null, systematic mutation set PMID:20691087
- BDF1: null, systematic mutation set PMID:20691087
- BNS1: null, systematic mutation set PMID:20691087
- BRE1: null, systematic mutation set PMID:20691087
- BUD22 (Bud22p): null, classical genetics PMID:20498295
- BUD23: null, systematic mutation set PMID:20691087
- BUD27: null, classical genetics PMID:19387492
- BUD30: null, systematic mutation set PMID:20691087
- CBF1: null, systematic mutation set PMID:20691087
- CBF5: reduction of function, phenotype assays PMID:40173234
- CCR4: null, systematic mutation set PMID:20691087
- CDC48: conditional, classical genetics, semi-permissive temperature (30°C) PMID:23358411
- CHS5: null, systematic mutation set PMID:20691087
- CKB1: null, systematic mutation set PMID:20691087
- CLA4: null, systematic mutation set PMID:20691087
- CLN2: null, systematic mutation set PMID:20691087
- COG5: null, systematic mutation set PMID:20691087
- COG7: null, systematic mutation set PMID:20691087
- CPP2: null, systematic mutation set PMID:20691087
- CPR7: null, systematic mutation set PMID:20691087
- CRF1: null, systematic mutation set PMID:20691087
- CTF4: null, systematic mutation set PMID:20691087
- CTK1: repressible, classical genetics, paromomycin decreases translational accuracy already compromised by a mutant defective in coding fid PMID:17545469
- CUE3 (Cue3p): null, systematic mutation set PMID:20691087
- DAL3 (ureidoglycolate hydrolase): null, systematic mutation set PMID:20691087
- DAL7: null, systematic mutation set PMID:20691087
- DBP5 (ATP-dependent RNA helicase DBP5): unspecified, classical genetics PMID:17272721
- DBP7: null, systematic mutation set PMID:20691087
- DIG1: null, systematic mutation set PMID:20691087
- DYN1: null, systematic mutation set PMID:20691087
- EBP2: conditional, classical genetics PMID:15515129
- ECM10: null, systematic mutation set PMID:20691087
- ECM29: null, systematic mutation set PMID:20691087
- EFG1: null, classical genetics PMID:22588997
- EFT2: reduction of function, classical genetics PMID:33355653
- ELC1: null, systematic mutation set PMID:20691087
- EMG1: conditional, classical genetics, elevated temperature (37°C) PMID:22588997
- ERG28: null, systematic mutation set PMID:20691087
- EST2: null, systematic mutation set PMID:20691087
- EST3: null, systematic mutation set PMID:20691087
- FAA1: null, systematic mutation set PMID:20691087
- FET5: null, systematic mutation set PMID:20691087
- FIS1: null, systematic mutation set PMID:20691087
- FUN14: null, systematic mutation set PMID:20691087
- FYV5: null, systematic mutation set PMID:20691087
- GCN1: overexpression, classical genetics PMID:11101534
- GCN2: activation, classical genetics PMID:16100380
- GDA1: null, systematic mutation set PMID:20691087
- GET1: null, classical genetics PMID:23045389
- GET2: null, classical genetics PMID:23045389
- GET3: null, classical genetics PMID:23045389
- GFD1 (Gfd1p): null, systematic mutation set PMID:20691087
- GIP1: null, systematic mutation set PMID:20691087
- GLE1: conditional, classical genetics, permissive temperature (23°C) PMID:18724935
- GLG2: null, systematic mutation set PMID:20691087
- GND1: null, systematic mutation set PMID:20691087
- GRS1: null, systematic mutation set PMID:20691087
- GUP1: null, systematic mutation set PMID:20691087
- HCR1: null, classical genetics PMID:11560931; null, systematic mutation set PMID:20691087
- HNT2: null, systematic mutation set PMID:20691087
- HSL1: null, systematic mutation set PMID:20691087
- HTL1: null, systematic mutation set PMID:20691087
- HYP2: conditional, classical genetics, permissive temperature (25°C) PMID:18568365
- ICL2: null, systematic mutation set PMID:20691087
- ICT1: null, systematic mutation set PMID:20691087
- ICY1: null, systematic mutation set PMID:20691087
- IGO1: null, systematic mutation set PMID:20691087
- IPT1: null, systematic mutation set PMID:20691087
- KCS1: null, systematic mutation set PMID:20691087
- KHA1: null, systematic mutation set PMID:20691087
- KTI11: null, classical genetics PMID:18627462
- KTR1: null, systematic mutation set PMID:20691087
- LEU9: null, systematic mutation set PMID:20691087
- LOA1: null, systematic mutation set PMID:20691087
- LTV1: null, classical genetics PMID:15611164
- LUG1 (Lug1p): null, systematic mutation set PMID:20691087
- MBA1: null, classical genetics, disk diffusion assay | respiratory growth media, hypersensitive to the error-inducing antibiotic paromomycin PMID:30336542
- MET12: null, systematic mutation set PMID:20691087
- MET14: null, systematic mutation set PMID:20691087
- MGA2: null, systematic mutation set PMID:20691087
- MGR1: null, classical genetics, disk diffusion assay | respiratory growth media, hypersensitive to the error-inducing antibiotic paromomycin PMID:30336542
- MGR3: null, classical genetics, disk diffusion assay | respiratory growth media, hypersensitive to the error-inducing antibiotic paromomycin PMID:30336542
- MHR1: null, systematic mutation set PMID:20691087
- MID2: null, systematic mutation set PMID:20691087
- MRK1: null, systematic mutation set PMID:20691087
- MUB1: null, systematic mutation set PMID:20691087
- NIP1: conditional, classical genetics PMID:9722586
- NIP7: conditional, classical genetics PMID:9271378
- NPL3: conditional, classical genetics, permissive temperature (24°C) PMID:19733178
- NPL6: null, systematic mutation set PMID:20691087
- NTC20: null, systematic mutation set PMID:20691087
- OLA1: null, classical genetics PMID:24535059
- OPI3: null, systematic mutation set PMID:20691087
- OPI6: null, systematic mutation set PMID:20691087
- ORM2: null, systematic mutation set PMID:20691087
- OSW2: null, systematic mutation set PMID:20691087
- OTU1: null, systematic mutation set PMID:20691087
- PEX11 (Pex11p): null, systematic mutation set PMID:20691087
- PEX22: null, systematic mutation set PMID:20691087
- PEX29: null, systematic mutation set PMID:20691087
- PPA2: null, systematic mutation set PMID:20691087
- PPG1: null, systematic mutation set PMID:20691087
- PRO2: null, systematic mutation set PMID:20691087
- PTH4 (Pth4p): null, classical genetics PMID:33686140
- PUS4: null, systematic mutation set PMID:20691087
- PUS6: null, systematic mutation set PMID:20691087
- PUT4: null, systematic mutation set PMID:20691087
- RAD18 (E3 ubiquitin-protein ligase RAD18): null, systematic mutation set PMID:20691087
- RAV2: null, systematic mutation set PMID:20691087
- RDN25-1: reduction of function, classical genetics, mutant rRNA is expressed in a background deleted for all other copies PMID:21441349
- RDN25-2: reduction of function, classical genetics, mutant rRNA is expressed in a background deleted for all other copies PMID:21441349
- RFX1: null, systematic mutation set PMID:20691087
- RGI2: null, systematic mutation set PMID:20691087
- RIC1: null, systematic mutation set PMID:20691087
- RKM3 (protein-lysine N-methyltransferase): null, systematic mutation set PMID:20691087
- RMD9: null, systematic mutation set PMID:20691087
- RMI1: null, systematic mutation set PMID:20691087
- RNY1 (ribonuclease T2): null, systematic mutation set PMID:20691087
- RPB4: null, classical genetics PMID:21074047
- RPB7 (DNA-directed RNA polymerase II subunit RPB7): conditional, classical genetics PMID:21074047
- RPG1: conditional, classical genetics PMID:11560931
- RPL19A: reduction of function, classical genetics PMID:27038511
- RPL43B: null, systematic mutation set PMID:20691087
- RPS10A: null, systematic mutation set PMID:20691087
- RPS10B (40S ribosomal protein eS10 RPS10B): null, systematic mutation set PMID:20691087
- RPS11B: null, systematic mutation set PMID:20691087
- RPS17A (40S ribosomal protein eS17 RPS17A): null, systematic mutation set PMID:20691087
- RPS18A: null, systematic mutation set PMID:20691087
- RPS18B: null, systematic mutation set PMID:20691087
- RPS19A: null, systematic mutation set PMID:20691087
- RPS2: reduction of function, classical genetics, paromomycin decreases translational accuracy already compromised by mutation PMID:17545469
- RPS26B: overexpression, classical genetics PMID:16721598
- RPS28B (40S ribosomal protein eS28 RPS28B): null, systematic mutation set PMID:20691087
- RPS9B: null, systematic mutation set PMID:20691087
- RQC1: null, systematic mutation set PMID:20691087
- RRP8: null, classical genetics PMID:22588997
- RVS161: null, systematic mutation set PMID:20691087
- SCS2: null, systematic mutation set PMID:20691087
- SCS3: null, classical genetics PMID:22927826
- SEC14: conditional, classical genetics, permissive temperature (25°C) PMID:18568365
- SEC4: conditional, classical genetics, permissive temperature (25°C) PMID:18568365
- SEC61: conditional, classical genetics, permissive temperature (25°C) PMID:18568365
- SEC62: conditional, classical genetics, permissive temperature (25°C) PMID:18568365
- SHO1: null, systematic mutation set PMID:20691087
- SHS1 (septin SHS1): null, systematic mutation set PMID:20691087
- SIP3: null, systematic mutation set PMID:20691087
- SIR1: null, systematic mutation set PMID:20691087
- SKG1: null, systematic mutation set PMID:20691087
- SLM4 (Slm4p): null, systematic mutation set PMID:20691087
- SMU2: null, systematic mutation set PMID:20691087
- SNF1: null, systematic mutation set PMID:20691087
- SNF2: null, systematic mutation set PMID:20691087
- SNF6: null, systematic mutation set PMID:20691087
- SPA2: null, systematic mutation set PMID:20691087
- SPF1: null, systematic mutation set PMID:20691087
- SPI1: null, systematic mutation set PMID:20691087
- SPT20: null, systematic mutation set PMID:20691087
- SQS1: null, systematic mutation set PMID:20691087
- SRV2: null, systematic mutation set PMID:20691087
- SRY1: null, systematic mutation set PMID:20691087
- SSN3: null, systematic mutation set PMID:20691087
- SSS1: null, heterozygous diploid, systematic mutation set PMID:14718172
- SSZ1: null, classical genetics PMID:17901048
- SUI1: conditional, classical genetics, permissive temperature (24°C) PMID:9488467
- SUP45 (translation termination factor eRF1): reduction of function, classical genetics PMID:20444877
- SWI6: null, systematic mutation set PMID:20691087
- SWR1: null, systematic mutation set PMID:20691087
- TAE1: null, classical genetics PMID:19055778
- TCD1: null, systematic mutation set PMID:20691087
- TLD1: null, classical genetics PMID:24535059
- TMA20: null, systematic mutation set PMID:20691087
- TRM112: null, classical genetics PMID:22493060
- TRM9: null, classical genetics PMID:22832247; null, classical genetics, >80% growth inhibition compared to <15% in wt cells when treated with sub-lethal concentrations PMID:36708127
- TRP1: null, systematic mutation set PMID:20691087
- TRP4: null, systematic mutation set PMID:20691087
- TRR1: null, classical genetics PMID:18271751
- TSA1: null, classical genetics PMID:18271751; reduction of function, classical genetics PMID:18271751
- TSR2: null, systematic mutation set PMID:20691087
- TSR3: null, classical genetics PMID:27084949
- TVP23: null, systematic mutation set PMID:20691087
- UAF30: null, systematic mutation set PMID:20691087
- UBC5: null, systematic mutation set PMID:20691087
- UBP11: null, systematic mutation set PMID:20691087
- UBP13: null, systematic mutation set PMID:20691087
- UBP15: null, systematic mutation set PMID:20691087
- UFD1: conditional, classical genetics, elevated temperature (33.5°C) PMID:23358411
- UME1: null, systematic mutation set PMID:20691087
- UPA1: null, systematic mutation set PMID:20691087
- VPS3: null, systematic mutation set PMID:20691087
- VPS65: null, systematic mutation set PMID:20691087
- VPS74: null, systematic mutation set PMID:20691087
- VTC4: null, systematic mutation set PMID:20691087
- WWM1: null, systematic mutation set PMID:20691087
- XRN1: null, systematic mutation set PMID:20691087
- XRS2: null, systematic mutation set PMID:20691087
- YAL065C: null, systematic mutation set PMID:20691087
- YAR1: null, classical genetics PMID:15611164
- YBL053W: null, systematic mutation set PMID:20691087
- YBL071C: null, systematic mutation set PMID:20691087
- YBL083C: null, systematic mutation set PMID:20691087
- YBL094C: null, systematic mutation set PMID:20691087
- YBR071W: null, systematic mutation set PMID:20691087
- YBR134W: null, systematic mutation set PMID:20691087
- YCL074W: null, systematic mutation set PMID:20691087
- YDR222W: null, systematic mutation set PMID:20691087
- YDR442W: null, systematic mutation set PMID:20691087
- YDR444W: null, systematic mutation set PMID:20691087
- YGL072C: null, systematic mutation set PMID:20691087
- YGR160W: null, systematic mutation set PMID:20691087
- YJL064W: null, systematic mutation set PMID:20691087
- YJU3: null, systematic mutation set PMID:20691087
- YKL162C-A: null, systematic mutation set PMID:20691087
- YLR287C: null, systematic mutation set PMID:20691087
- YML012C-A: null, systematic mutation set PMID:20691087
- YML094C-A: null, systematic mutation set PMID:20691087
- YNL040W: null, classical genetics PMID:24535059
- YOL163W: null, systematic mutation set PMID:20691087
- YOR343C: null, systematic mutation set PMID:20691087
- YPL261C: null, systematic mutation set PMID:20691087
- YPQ2: null, systematic mutation set PMID:20691087
- YPR064W: null, systematic mutation set PMID:20691087
- YPT1: conditional, classical genetics, permissive temperature (25°C) PMID:18568365
- YSP2: null, systematic mutation set PMID:20691087
- YUR1: null, systematic mutation set PMID:20691087
- ZDS1: null, systematic mutation set PMID:20691087
- ZEO1: null, systematic mutation set PMID:20691087
- ZPR1: conditional, classical genetics, permissive temperature (30°C) PMID:12242280
- ZUO1: null, classical genetics PMID:17242366
